Organism: Mus musculus
Source: miEAA, GO Annotations indirect mature

microRNAs (100):
mmu-miR-106a-5p, mmu-miR-128-3p, mmu-miR-125a-5p, mmu-miR-340-5p, mmu-miR-1892, mmu-miR-7b-5p, mmu-miR-3108-5p, mmu-miR-290a-5p, mmu-miR-692, mmu-miR-350-3p, mmu-miR-20b-5p, mmu-miR-30e-5p, mmu-miR-9-5p, mmu-miR-546, mmu-miR-449a-5p, mmu-miR-532-3p, mmu-miR-212-3p, mmu-miR-410-3p, mmu-miR-5135, mmu-miR-1195, mmu-miR-465c-5p, mmu-miR-471-3p, mmu-let-7e-5p, mmu-miR-203-3p, mmu-miR-301b-3p,
mmu-miR-466j, mmu-miR-297a-5p, mmu-miR-1b-3p, mmu-miR-695, mmu-miR-298-5p, mmu-miR-122-5p, mmu-miR-1199-5p, mmu-miR-344e-3p, mmu-miR-759, mmu-miR-466f-3p, mmu-miR-134-5p, mmu-miR-146a-5p, mmu-miR-1264-3p, mmu-miR-495-3p, mmu-miR-465b-5p, mmu-miR-466q, mmu-miR-5119, mmu-miR-323-3p, mmu-miR-106b-5p, mmu-miR-129-5p, mmu-miR-449b, mmu-miR-488-3p, mmu-miR-1897-5p, mmu-miR-412-5p, mmu-miR-132-3p,
mmu-miR-665-3p, mmu-miR-449c-5p, mmu-miR-5125, mmu-miR-19b-3p, mmu-miR-93-5p, mmu-miR-741-3p, mmu-miR-421-3p, mmu-miR-670-5p, mmu-miR-292a-5p, mmu-miR-15a-5p, mmu-miR-3102-5p, mmu-miR-709, mmu-miR-1938, mmu-miR-17-5p, mmu-miR-21a-5p, mmu-miR-3057-3p, mmu-miR-804, mmu-miR-541-5p, mmu-miR-34b-5p, mmu-miR-351-5p, mmu-miR-743b-3p, mmu-miR-20a-5p, mmu-miR-3057-5p, mmu-miR-324-3p, mmu-miR-3089-5p,
mmu-miR-34a-5p, mmu-miR-125b-5p, mmu-miR-344d-3p, mmu-miR-5107-5p, mmu-miR-465a-5p, mmu-miR-669m-5p, mmu-miR-1192, mmu-miR-34c-5p, mmu-miR-362-3p, mmu-miR-139-5p, mmu-miR-329-3p, mmu-miR-3110-5p, mmu-miR-466h-5p, mmu-miR-696, mmu-let-7a-5p, mmu-miR-3572-3p, mmu-miR-743a-3p, mmu-miR-466i-3p, mmu-miR-362-5p, mmu-miR-139-3p, mmu-let-7b-5p, mmu-miR-323-5p, mmu-miR-1894-5p, mmu-miR-466m-5p, mmu-miR-188-3p

microRNA set: post-transcriptional regulation of gene expression (GO:0010608)
